Organism: Homo sapiens
Source: Harmonizome dataset CCLE Cell Line Gene CNV Profiles (part 1 of 2)
Set type: cell line
Association: gene-cell line associations by copy number variation of gene across cell lines
Measurement: copy number variation by microarray

High copy number (1766):
MIR4256, WNT2B, WDR77, OVGP1, C1orf162, CHI3L2, DENND2D, CIMAP3, CEPT1, DRAM2, LRIF1, CD53, PGBP, RAP1A, LINC01160, DDX20, INKA2-AS1, INKA2, TAFA3, RHOC, MOV10, PPM1J, CAPZA1, ST7L, CHIA,
ATP5PB, MAB21L3, SLC22A15, DAP3, MSTO2P, KCNA10, KCNA2, CYMP, KCNA3, PROK1, SLC16A4, LAMTOR5, KCNC4, LOC440600, RBM15, KIAA2013, PLOD1, MIIP, MFN2, TNFRSF8, AHCYL1, CSF1, SLC6A17, STRIP1, ALX3,
UBL4B, NBPF1, CTTNBP2NL, GSTM3, EPS8L3, GSTM5, GSTM4, RORA, NPPA, NPPA-AS1, NPPB, CLCN6, ZMAT4, SMAD5-AS1, AKNAD1, LOC340074, SLC25A48, IL9, SPATA42, CATSPER3, PITX1, MACROH2A1, MIR4461, TXNDC15, C5orf24,
PCBD2, CAMLG, LOC389332, DDX46, SEC24A, MIR4696, RNF169, POLD3, TPBGL, XRRA1, ARRB1, MIR326, MGAM, NEU3, SPCS2, NEUROG1, CXCL14, DCANP1, TIFAB, ARHGEF35, SERPINH1, GDPD5, LINC02900, WDR47, ELAPOR1,
CFAP276, TAF13, TMEM167B, SCARNA2, GPSM2, KCNE3, LIPT2, SORT1, MYBPHL, SARS1, CELSR2, PSRC1, PSMA5, AMIGO1, GNAI3, SYPL2, AMPD2, CYB561D1, ATXN7L2, GPR61, GNAT2, MIR197, MINAR2, LGR6, P4HA2,
IL3, CSF2, MIR1289-2, ACSL6, FSTL4, TNR, KCNU1, CHIAP2, VTRNA2-1, LECT2, TGFBI, MIR874, MYOT, NPY6RP, HNRNPA0, SMAD5, KLHL3, MOGAT2, SNORD15B, SNORD15A, KLHL35, RPS3, MAP6, PTBP2, CHRDL2,
DPYD-AS1, SPOCK1, OR2AT4, MIR4633, SLCO2B1, ISOC1, UBE2B, JADE2, MIR4460, ADAMTS19, RAPGEF6, FNIP1, KCND3, CDKL3, HINT1, LYRM7, XTBD1, CDC42SE2, PGM2L1, ADORA3, CHSY3, HSPA4, MIR3936HG, PDLIM4, MIR3936,
SLC22A4, AFF4, IL4, SOWAHA, UQCRQ, GDF9, SHROOM1, LEAP2, CCNI2, IL13, SEPTIN8, KIF3A, CLCC1, TRPC7, MIR3661, SKP1, C5orf15, VDAC1, PPP2CA, FBXL21P, REEP2, WNT8A, FAM53C, GFRA3, CDC25C,
FAM13B, PKD2L2, ZCCHC10, SLC27A6, ARHGEF5, SAR1B, LINC01203, EGFL6, SLC22A5, TM2D2, HTRA4, SNORA74A, SNHG4, IL5, RAD50, TCF7, EGR1, CDC23, KIF20A, BRD8, ETF1, SNORD63, HSPA9, DKK4, POLB,
VDAC3, TCIM, ATXN3L, TMSB4X, GS1-600G8.3, FAM9C, MSL3, TLR8-AS1, TLR7, TLR8, PRPS2, GEMIN8, TCEANC, SLC20A2, FBN2, CARINH, ADAM5, PLEKHA2, PHF1, CUTA, ZBTB9, MIR5004, BAK1, SYNGAP1, LINC00336,
GGNBP1, IDO1, IDO2, ADAM9, OFD1, GPM6B, TRAPPC2, RAB9A, IRF1, NME5, UBE2D2, IK, SFRP1, DND1, MIR3655, WDR55, NDUFA2, CD14, TMCO6, HARS1, HARS2, ZMAT2, VTRNA1-3, VTRNA1-2, VTRNA1-1,
GINS4, GOLGA7, GPAT4, LRRTM2, CXXC5, KIFC1, MATR3, PAIP2, PLAT, LEMD2, MLN, ECSCR, STING1, IP6K3, MARK2P9, MARCHF5, KIF4B, SIL1, LINC01016, LOC100294145, DNAJC18, HLA-DOA, MZB1, SLC23A1, PROB1,
SPATA24, HLA-DPA1, HLA-DPB1, HLA-DPB2, SLC36A1, IGIP, SLC36A2, MIR486-1, APBB3, SLC35A4, NKX6-3, DPYD, BRD2, HLA-DMA, HLA-DMB, ZNF300, HAND1, SAP30L, MIR3141, FAT2, SLC36A3, GSTM2, SLC12A2, FCN1, CTNNA1,
FCN2, MIR3689D2, MIR3689D1, MIR3689C, MIR3689B, MIR3689A, MIR3689F, MIR3689E, EIF4EBP3, SRA1, WDR46, DAXX, PFDN6, B3GALT4, RGL2, RPS18, ZBTB22, TAPBP, AP3M2, IKBKB, ADAM32, CPEB3, COL11A2, RXRB, ADAM2,
MIR219A1, HSD17B8, HCG25, VPS52, SLC39A7, RING1, ADAM18, UQCC2, LOC100130964, ETV7, MRPL22, LOC285847, CLPSL2, MIR5690, ARMC12, LHFPL5, TAF11, BAG4, PCDHB3, PCDHB2, PCDHB1, WDR3, HLA-DQA2, FANCE, RPL10A,
HLA-DQB2, OLFM1, LARP1, PURA, CNOT8, GEMIN5, GPX3, ZNF300P1, CCDC69, GM2A, FAM114A2, MFAP3, SAP30L-AS1, ANXA6, LOC401557, LSM1, PCDHB13, PCDHB12, PCDHB11, ANKHD1-EIF4EBP3, ANKHD1, PSMB8, TAP2, PSMB8-AS1, SPARC,
PCDHB18P, PCDHB19P, PCDHB14, PCDHB15, PPP1R2B, PSMB9, TAP1, SLC4A9, PSD2, SGCD, PCDHB7, PCDHB4, PCDHB5, SNRPC, PCDHB16, PCDHB8, ITPR3, GDAP2, IDE, TBX15, WARS2, SRPK1, SLC26A8, BRPF3, MAPK13,
MAPK14, PNPLA1, YIPF5, PXT1, KCTD20, NMUR2, TEAD3, TULP1, DEF6, TCP11, PPARD, SPDEF, ZNF76, PCDHAC1, PCDHA12, PCDHA13, SPAG17, PCDHAC2, PACSIN1, BNIP5, RPS10, ILRUN, TIMD4, HAVCR1, HAVCR2,
TNIP1, G3BP1, FAXDC2, MIR1275, GLRA1, GRM4, STAR, ASH2L, COL5A1, CYSTM1, PFDN1, TAF7, SLC25A2, ATOX1, PCDHGB8P, PCDHGC3, PCDHGC4, PCDHGC5, PCDHGA8, PCDHGA2, PCDHGA3, PCDHGA1, PCDHGA6, PCDHGA7, PCDHGA4,
PCDHGA5, PCDHGB2, PCDHGB1, PCDHGB7, PCDHGB6, PCDHGB5, PCDHGB4, PCDHGA11, PCDHGA12, PCDHGB3, PCDHGA10, PCDHGA9, HLA-DOB, HBEGF, LSM11, THG1L, SOX30, NIPAL4, STK38, NRG2, PCDHB17P, PCDHB6, PCDHB9, PCDHB10, LOC729080,
PCDH12, GNPDA1, RNF14, TACC1, SPINK1, HMHB1, SPINK9, SCUBE3, ANKS1A, LINC03042, SMIM29, HMGA1, BLTP3A, TLCD4, DELE1, NUDT3, RPS10-NUDT3, GARIN3, MED7, ITK, CYFIP2, FNDC9, EIF4EBP1, ARHGAP26-AS1, PHTF1,
GRIA1, FLJ31662, RBM22, SYNPO, DCTN4, GALNT10, ARHGEF34P, OR2A7, ALG14, NDST1, CD74, LOC100505658, FCHSD1, HDAC3, RELL2, ARAP3, DIAPH1, SYT6, KAT6A, C5orf46, SCGB3A2, DCLRE1B, BCL2L15, PTPN22, OLFML3,
AP4B1, RSBN1, AP4B1-AS1, HIPK1, SRSF3, MIR3925, C5orf52, CLINT1, SPRY4, PLPP5, ADAM19, LINC00622, SPINK14, SPINK6, SPINK7, PCDH1, ARHGAP26, NDFIP1, ADAM30, LETM2, NSD3, MIR5197, DDHD2, HAO2, HSD3B2,
HSD3B1, NR3C1, ARHGAP6, SPINK13, LOC388692, SRPRB, GABRA6, ZNF703, GABRB2, CNN3, LOC729970, TCOF1, CDKN1A, ANK1, RPS14, GOT1L1, NUDCD2, CCNG1, IRGM, STK32A, JAKMIP2, ZNF697, FBXO38, OR5A2, OR5AN1,
OR5A1, SORD, OR4D6, DPYSL3, PAEP, PPP1R26, PPP1R26-AS1, OBP2A, LCN1, PIERCE1, NOTCH2, HMGCS2, NBPF7P, REG4, MRPS2, JAKMIP2-AS1, ADRB3, SLC71A1, SLC35A3, SASS6, AGL, ADRA1B, CCNJL, FABP6, TTC1,
LOC285629, PWWP2A, HSD3BP4, RWDD3, C3orf36, ABT1, C1QTNF2, RAB6B, SLC44A3, CDX1, SLC6A7, HMGN4, ARSI, IL12B, CAMK2A, UBLCP1, TMEM250, LOC285627, KCNT1, LCN9, SOHLH1, GLT6D1, LINC01502, NACC2, MYOZ3,
SCAND3, IL17B, RAB44, ZBED8, SLU7, MIR3142, PTTG1, MPEG1, DTX4, MIR146A, FAM111A, FAM111B, GABRG2, HMMR, CAMSAP1, MAT2B, FRMPD4, LRRC39, GRPEL2, BRF2, RAB11FIP1, ADGRA2, LOC728024, PCYOX1L, HTR4,
SPINK5, DBT, ENTR1, PMPCA, SNAPC4, PPP2R2B-IT1, RUMY4, PPIAL4G, ANKRD20A12P, MIR4639, MYLIP, FKBP5, DNLZ, CARD9, RNF145, TRMT13, GPX5, SLCO2A1, ZNF322, PLA2G7, SLC25A27, TDRD6, ENPP4, PLPPR5, BTN3A1,
BTN2A2, BTN3A2, LOC285626, MIR5698, PALMD, PRSS16, H4C9, LOC100270746, H2BC11, H2BC12, H2AC12, H2AC11, MIR3143, TRIM38, H1-1, KCTD16, HFE, H2AC4, H1-6, H4C3, HCG11, LOC285819, H2BC4, H2AC6, BTN1A1,
UBAC1, H3C2, PDGFRB, H4C2, CSF1R, PCDHA11, HMGXB3, H1-2, TIGD6, SLC26A2, ADRB2, BTN2A3P, H3C3, H2BC3, BTN2A1, ANKRD66, OR10C1, OR2H1, MAS1L, OR12D2, OR11A1, OR12D3, LINC00240, POU5F1P4, H4C1,
H3C1, PI16, PPIL1, C6orf89, CPNE5, ATP10B, MTCH1, GLYATL1, C9orf163, NRARP, RUNX2, ARHGEF37, AFAP1L1, F3, SMIM3, PPARGC1B, ADGRF4, OPN5, MIR553, RTCA, INPP5E, SEC16A, TRIM27, GABRA1, LOC401242,
OR2B3, LOC100129636, ZNF311, OR2W1, STMND1, OR2J3, AKR7A2P1, LHX3, GMPR, ZSCAN23, GPX6, CCDC167, CMTR1, TBC1D22B, MIR586, SNX7, ENPP5, CYP39A1, LINC02907, EBF1, SH3TC2, RCAN2, H3C8, H2BC10, DNAJA1P5,
H4C8, H4C7, H4C6, H3C7, H2BC9, PLPBP, H3C6, ERLIN2, H1-3, H2BC8, H2AC8, LRRC26, MIR3621, GAL, PHGDH, ABLIM3, CARMN, TNFRSF21, MIR143, MIR145, EDF1, MAMDC4, PHPT1, CSNK1A1, H1-4,
H2BC5, CD2AP, OR5V1, MIR548F3, H2AC2P, MIR555, GUSBP2, POU4F3, GABBR1, HLA-F, MOG, ZFP57, UBD, H2BC1, H2AC1, SLC17A4, SLC17A1, HLA-F-AS1, IFITM4P, HLA-G, SNORD32B, OR2H2, LINC01015, LOC554223, HCG4,
SLC17A2, ANAPC2, RNF208, TMEM203, NDOR1, CIMIP2A, RNF224, SLC34A3, CYSRT1, TUBB4B, TPRN, SSNA1, GPR151, BTN3A3, OLFM3, FGD2, PIM1, KMT5B, SNORD21, GRXCR2, GLYATL2, MEP1A, GLYAT, CNTF, ZFP91,
ZFP91-CNTF, C11orf24, OR14J1, RIT1, SYT11, ADGRF1, SLC16A1, MIR4642, ZKSCAN4, ZSCAN26, NKAPL, ZSCAN9, TOB2P1, SLC17A3, ZSCAN12, EXTL2, PGBD1, GMNN, HCG23, BTNL2, PTCHD4, MIR4462, C6orf62, HLA-DRA, MSTO1,
RNF8, MDGA1, H4C4, H2BC6, H4C5, H3C4, H2BC7, H2AC7, CLPS, ADGRF2P, PLPPR4, ATXN1, PRELID2, DTNBP1, SLC30A7, ABCD3, DPH5, S1PR1, TESMIN, MIR137, MIR2682, ZNF391, ZNF204P, VN1R10P, POM121L2,
C8G, LCN12, FBXW5, MIR4479, NFKBIE, MIR4647, SLC35B2, TMEM151B, HSP90AB1, DRC5, AJM1, MIR4292, LCN8, TRAF2, SCGN, MRPL14, SLC29A1, RUSC1-AS1, RUSC1, PLAC8L1, MIR137HG, STPG3-AS1, STPG3, PKLR, FDPS,
HCN3, NELFB, TCERG1, CLK2, ENTREP3, SCAMP3, PPP2R2B, MIR3912, LINC01366, MIR378E, C5orf58, MIR585, NUDT4B, LOC100131564, DR1, FOXI1, GFI1, EVI5, NPM1, GABRP, TOR4A, LCP2, SH3RF2, RBM24, BEND6,
RPL5, SNORA66, CLIC5, EHMT1, LINC03040, CNTNAP2, OR2J2, PDE6A, LRP5, SPATS1, GCLM, MIR760, BAG2, RAB23, SIGLEC8, LOC729987, VEGFA, LOC100129620, ZKSCAN3, ZSCAN31, VAV3-AS1, GON4L, KAAG1, ASH1L-AS1, RIPOR2,
MRS2, LCNL1, CLIC3, PTGDS, PAXX, TDP2, ENTPD8, NSMF, NOXA1, TMEM217, DPP7, MTF2, MAN1B1, ZMYND19, GPR88, ARRDC1-AS1, ARRDC1, CHKA, LINC01512, GRIN1, LCN15, AARS2, GLO1, TMEM63B, CAPN11,
DIPK1B, SNHG7, LOC100128593, LCN6, SNORA17A, SNORA17B, LCN10, EFCAB9, UBTD2, ADGRF5, SH3PXD2B, CAP2, LINC02915, VCAM1, LINC01349, LARS1, TMED5, CCDC18, RABL6, RBM27, CCDC183, CCDC183-AS1, TMEM141, KCNMB1, SPDL1,
TLX3, LOC100129046, FNBP1L, FGF18, ABCA4, LOC100129138, DIPK1A, CDC14A, KDM3B, ZNF165, ZSCAN12P1, ZKSCAN8, ZSCAN16, H3C10, LOC100131289, H2BC13, H2BC14, H2AC13, H2AC14, H4C11, H4C12, H2BC15, H2AC15, CLDND2, C19orf84,
VSIG10L, ETFB, NKG7, LIM2, SIGLEC10, LOC100129083, GTPBP2, ZNF184, EFNA4, ADAM15, DCST1, LOC100505666, ARHGAP29, EFNA3, TFAP2B, TFAP2D, CDC5L, CEACAM18, MRPS18A, PGK2, CRISP3, CRISP2, RHAG, TSBP1, ALDH5A1,
KIAA0319, ACOT13, ENTPD2, MAN1B1-DT, LINC02908, FUT7, UAP1L1, NPDC1, ABCA2, SAPCD2, NGF, GPLD1, COL21A1, JMJD7, PLA2G4B, JMJD7-PLA2G4B, CLPSL1, HDGFL1, FRRS1, MIR125A, MIR99B, MIRLET7E, SPACA6, FAM8A1, AGPAT2,
EGFL7, MIR126, MIR4674, KDM1B, TSLIG3B, MIR218-2, RPL26L1, LOC100268168, RASGRP1, LINC02694, SPRED1, ERGIC1, DST, KIAA1586, KCNK5, SNORA74B, ATP6V0E1, CREBRF, BNIP1, BTBD9, NKX2-5, STC2, SAYSD1, GLP1R, DPH7,
BMP5, BCAR3, MRPL41, KCNK16, KCNK17, MIR92B, MUC1, THBS3, MTX1, HLA-DQA1, LOC285593, BLOC1S6, NOC3L, ZNF451, HMGCLL1, UBE2MP1, MIR548A1, CD24, RANBP17, OR2B6, H1-5, H2AC16, HELLS, H4C13, H3C11,
MAD2L1BP, PMVK, CKS1B, LENEP, MIR4258, PYGO2, PBXIP1, SHC1, FLAD1, TDRG1, LINC00951, ZBTB7B, DCST2, PLCE1-AS1, DNTTIP2, SIGLEC6, SIGLEC12, EHD4, C6orf141, LINC01530, ASH1L, CARMIL1, NHLH2, CASQ2, VANGL1,
LOC100131047, MIR4310, AGER, AGPAT1, PBX2, RNF5, GPSM3, MAPKBP1, NOTCH4, HENMT1, PLA2G4D, EEIG2, NBPF6, NUP153, PRL, PLA2G4E, RARS1, CMAHP, FBLL1, EGFL8, MIR103A1, MIR103B1, PANK3, TPMT, NHLRC1,
PRMT6, DUOX1, DUOXA1, DUOXA2, MRPL42P5, WWC1, SHF, DUSP1, RPUSD2, NEURL1B, KNSTRN, THAP1, DNAH8, EFNA1, MIR147B, COXFA4L3, SLC30A4, DPM3, SLC50A1, HMGN2P46, PHGR1, DISP2, PPT2-EGFL8, PPT2, LOC100507547,
PRRT1, FKBPL, KRTCAP2, CPT1A, TRIM46, BOD1, GPR176, ITPKA, CHRNB2, KLHDC3, GNMT, CNPY3, PTCRA, MEA1, RRP36, PPP2R5D, PEX6, CUL7, MRPL2, ADAR, H3C12, H2BC17, OR2B2, H2AC17, TBC1D12,
NRSN1, CCDC9B, ANKRD63, SRP14, POLH, RSPH9, HAS1, FPR1, EIF2AK4, GLYATL3, TJAP1, LRRC73, DLK2, POLR1C, YIPF3, GUSBP4, XPO5, TTBK1, SLC22A7, CRIP3, ZNF318, ABCC10, RNF144B, APOBEC2, OARD1,
TSPO2, TREML1, NFYA, UNC5CL, ADCY10P1, ZNF175, DKFZP434A062, GPSM1, PLCE1, CRISP1, LTK, DEFB113, HLA-B, DEFB133, DEFB114, LRFN2, TYRO3, MIR626, SLC28A2, MGA, FNDC7, PRPF38B, PNPLA7, SPTBN5, ZNF644,
NBAT1, MIR4673, KCNIP1, IVD, KCNN3, CHST14, BAHD1, ID4, TMCO5A, RNA5SP411, MIR627, MIR4469, TMEM87A, PPP2R1A, RNF170, RNPC3, GATM, AFG2B, MOCS1, DAAM2, ZNF836, HNRNPAB, PHYKPL, RTF1, PRIM2,
SOX4, DNPH1, SRF, CUL9, GMCL2, SIGLEC5, OIP5, OIP5-AS1, CHP1, MBOAT1, NDUFAF1, NUSAP1, PAK6-AS1, PAK6, BUB1B, PLCB2, BMF, ZNF354A, CHRNA6, FPR2, QSOX2, EXD1, FLJ16171, TREM2, FBXW11,
DEFB112, DEFB110, RPAP1, KIF6, CLK4, HAUS2, LRRC57, TNXA, CYP21A1P, CYP21A2, C4B, DXO, WHR1, C4B_2, C4A, SKIC2, MIR1236, NELFE, GANC, CAPN3, THBS1, ZFAND3, CDAN1, NSG2, RPS16P5,
C5orf47, CPEB4, SQOR, HCRTR2, UBR1, GFRAL, SHE, UBE2Q1, VPS39, STXBP3, TTBK2, HOOK3, PLA2G4F, BTNL9, VTCN1, COL11A1, MICA, PTK7, AACSP1, ZFP2, MIR320B1, CD2, ZNF454, SRP14-DT, GRM6,
ZNF879, ZNF354C, CD58, DEK, MIR5685, LTA, MIR942, ELOVL5, TTF2, TRIM45, PEX39, RPL7L1, CD101, MRPL21, HRH2, TENM2, TREML3P, DRD1, TREML2, SFXN1, KHDRBS2, MIR4634, MSX2, MIR4641, FOXP4,
SNORD48, HSPA1B, NEU1, SNORD52, SNHG32, CFB, EHMT2, HSPA1A, SLC44A4, ZBTB12, C2, LINC02167, HSPA1L, LSM2, SNAP23, ZNF106, HCP5, ZNF577, DDX39B, ATP6V1G2-DDX39B, MCCD1, SNORD117, STARD9, TGM7, ZSCAN29

Gene list: CAMA1
